# heme biosynthetic process (GO:0006783)

Organism: Danio rerio
Source: FishEnrichr library GO Biological Process 2018
Set type: genes annotated to a Gene Ontology biological process

Genes (17):
- atp5if1a (ATP synthase inhibitory factor subunit 1a)
- alas2 (5'-aminolevulinate synthase 2)
- hmbsa (hydroxymethylbilane synthase a)
- uros (uroporphyrinogen III synthase)
- slc22a5 (solute carrier family 22 member 5)
- iba57 (iron-sulfur cluster assembly factor IBA57)
- hmbsb (hydroxymethylbilane synthase, b)
- cox15 (cytochrome c oxidase assembly factor COX15)
- isca1 (iron-sulfur cluster assembly 1)
- snx3 (sorting nexin 3)
- fech (ferrochelatase)
- slc25a39 (solute carrier family 25 member 39)
- tmem14ca (transmembrane protein 14Ca)
- cox10 (cytochrome c oxidase assembly factor heme A:farnesyltransferase COX10)
- alad (aminolevulinate dehydratase)
- urod (uroporphyrinogen decarboxylase)
- atp5if1b (ATP synthase inhibitory factor subunit 1b)
